ZNF555 (zinc finger protein 555)
Homo sapiens, ChEA3 tissue library, fibroblast

Content: genes co-expressed with the factor in samples of this tissue

Co-expressed genes (300):
ZNF273 SLC35E3 ZNF726 UQCRHL KIAA2012 KIF6 KCNE1 MPV17L FGD2 RBM34 ZNF969P CEP112 C17orf75 PLPP2 ZNF556 RP11-307A17.2 TBXA2R AL049794.1 SLC30A2 DUSP28 RP5-859M6.1 AQP6 IDO2 FER1L4 LONP2
ZNF844 RASGRP3 A1BG AP005901.1 KCNA7 ZNF383 ZKSCAN3 BNIP3P28 ZNF737 AC013474.4 IKZF3 CTD-2521M24.4 MAP4K1 MARCHF2 ZNF506 RBM39 CACNG8 SLC52A1 ARSG STAG3L5P ZNF169 CLEC7A SCTR RGPD5 DHODH
HNRNPA1L3 MPPED2 ZNF250 BCAS4 ARHGAP44 ATCAY SRGAP3 GGA1 RP11-260N14.1 CLDN18 RP11-364B6.2 LAT SLC25A45 RP13-198D9.4 TRPM8 SLC25A33 FRRS1L TP53AIP1 RPP30 ICAM4 RP11-804M7.1 DNAAF1 TMEM192 SLC37A2 PNLIPRP1
TSLIG3C AC136289.1 SYTL1 MUC21 CATSPERG FAM227A BP-21201H5.1 SH3BP5 LRRC57 GMFG DNAJC5B CCDC144BP NCMAP ZNF493 MBD6 ASRGL1 RBPJL DGKB ZNF665 HRG SYP EIF4A1P5 AFG3L1P RP11-7D5.2 ZNG1C
GGT6 PRRG4 NKAP PTEN AGXT RCSD1 TERB1 EYS KCNB1 EPB41L4A RP3-347M6.2 TCF23 TNFSF14 RPL29P25 ZNF8 IYD DNAH7 ZNF785 RPS6KA5 RP11-112J1.3 HSP90AA2P FAM221A CYP46A1 BCL2L15 PCDHA4
RP11-32B5.1 PHF20 C2orf81 AGO3 MROH7-TTC4 MIPOL1 CARF CFAP69 POTEC TNFRSF9 MYLK3 IGHVII-44-3 PPP1R13L ZNF451 LRIG2 IFT38 RSRC2 AC011380.8 CTD-2063L20.1 HAMP VDAC1P8 ATG14 CYP4F3 SPIB CSNK1A1
NPIPB4 RP11-153M7.3 MYT1L TCAF2 HTN1 HINFP AKAP9 TMEM232 ZNG1A CYP20A1 ANKRD36BP2 HOGA1 SLC14A2 CFAP221 MAPKAPK5 ZC3H6 RPH3A ABRAXAS1 PDE6A SPATA6L SRPK3 SCAI AC114760.1 SERPINA10 SPIRE2
CERS5 HSPB9 METTL2B CTCFL STMND1 GYG2P1 DPEP1 POU2AF1 UNC13C C9orf85 ZNF544 ZNF442 HPSE RP11-515E23.1 C4BPB ZNF28 KIF3A FNIP1 ZNF345 RP5-979D14.1 RPL3P1 DCDC1 CCT5P1 RP11-480I12.9 ALG11
TMEM266 COL28A1 BORCS8 ACOT11 SPN MTND2P12 ZNF793 SPEF2 WBP2NL SLFN12L PRR19 GTPBP3 CYP2B7P RPL23AP15 RP11-466F5.6 SLC4A1 NLRP12 UTP14C AC092933.4 HNRNPA3P6 TBC1D32 ZNF713 FTH1P26 BICDL1 FAM220A
HSPA8P18 RDH13 NOPCHAP1 CHMP4BP1 ANKHD1 FCAR WDR17 FEM1A RPL23AP2 SACK1F CA6 TRIM16L ZNF99 HNRNPA3P14 EEF1A1P13 RP11-347J14.4 ZNF674 ZNF331 LAMTOR5 MCF2L MRPS30 LINC02210 THOC2 RP11-312J18.5 GALR1
GADL1 ZNF557 ATP10B N4BP2L2 RP11-270M14.1 STRC HSPE1P10 RSBN1L SYAP1 GTF2H2 RP11-84H6.1 KLC4 MGAT4C DPYSL5 TINCR IQCC XRCC6P4 ADGRG2 PPIAP26 UNC80 ARHGAP15 SSTR2 TTL MTPAP PSPN
RPL23AP53 RNF125 CSTL1 FTO CFAP107 GFRAL CYTH4 LINC02898 RP1L1 COX18 BAZ2B RP11-45J1.1 AC110926.4 RASSF6 KRT42P KMT5AP1 RRN3P1 LY9 PLEKHM1P1 TRAPPC3L SRSF3 CLK4 DPF1 EIF4A1P4 ALPK1
